# Snip1

Organism: Mus musculus
Source: miEAA, miRTarBase mature

microRNAs (3):
mmu-miR-19b-3p mmu-miR-301b-3p mmu-miR-30e-5p
